# mitochondrial outer membrane translocase complex assembly

Organism: Bos taurus
Source: Gene Ontology annotations
Aspect: biological process
Evidence codes: IBA biological aspect of ancestor

The aggregation, arrangement and bonding together of a set of components to form a mitochondrial outer membrane translocase complex.

Genes annotated directly (1):
- MTX1 (metaxin 1): involved in, IBA

Identifier: GO:0070096
Synonyms: mitochondrion outer membrane translocase complex assembly; TOM complex assembly
Parent terms: is a protein-containing complex assembly; part of outer mitochondrial membrane organization
